autosomal recessive limb-girdle muscular dystrophy type 23
Homo sapiens, Alliance of Genome Resources disease annotations

An autosomal recessive limb-girdle muscular dystrophy characterized by slowly progressive proximal muscle weakness primarily affecting the lower limbs and resulting in gait difficulties that has material basis in y homozygous or compound heterozygous mutation in the LAMA2 gene on chromosome 6q22.

Identifier: DOID:0061132
Synonyms: autosomal recessive limb-girdle muscular dystrophy 23; LGMDR23
Parent terms: is a autosomal recessive limb-girdle muscular dystrophy
Evidence codes: IAGP association of genotype and phenotype

Associated genes (1):
- LAMA2 (laminin subunit alpha 2): implicated, IAGP
